# mmu-miR-8106

Organism: Mus musculus
Source: DIANA-TarBase v9

Targets supported by HITS-CLIP (6):
Armcx4, Cip2a, Psmb9, Rab6a, Sav1, Trp53inp1
